Disease: Laron syndrome
Species: Mus musculus
Database: Rat Genome Database disease ontology annotations
Description: A syndrome characterized by marked short stature with normal or high serum growth hormone and low serum insulin-like growth factor-1 levels that has material basis in homozygous or compound heterozygous mutation in GHR on chromosome 5p13-p12.
Identifier: DOID:9521
Synonyms: GROWTH HORMONE INSENSITIVITY SYNDROME; growth hormone receptor defect; Growth Hormone Receptor Deficiency; Laron Dwarfism; Laron Type Dwarfism I; Laron-type isolated somatotropin defect
Parent terms: is a autosomal recessive disease; is a syndrome; is a Dwarfism
Evidence codes: IAGP association of genotype and phenotype; IMP mutant phenotype; ISO sequence orthology

Genes annotated directly (2):
- Ghr (growth hormone receptor): IAGP from MouseDO; IMP PMID:9371826; ISO from CTD; 4 more
- Igf1 (insulin-like growth factor 1): ISO PMID:21054577
